Disease: Colorectal Carcinoma (part 1 of 2)
Species: Homo sapiens
Database: DisGeNET, all sources
UMLS: C0009402
Class: Neoplastic Process

Score 0.3 or more (702):
APC, MLH1, MSH2, NRAS, BRAF, BUB1, CTNNB1, DCC, SMAD3, SMAD4, MMP2, PIK3CA, TCF7L2, TP53, CHEK2, FGFR3, KLF5, EP300, AKT1, MSH6, IGFBP3, KDR, KRAS, ABCB1, POLD1,
POLE, RET, STK11, NAMPT, SLCO1B3, BUB1B, EYA4, SYNE1, ABCA1, EVL, LGR6, IL6ST, PRKD1, DACT1, TCERG1L, ABCB5, BMP4, CDH1, HAPLN1, GUCY1A2, SMAD7, MCC, MT-CO1, MT-CO2, MUTYH,
PMS2, PPARG, PRKCE, PTPRD, TGFB1, AXIN2, GREM1, MLH3, SH3TC1, CD109, RNF182, ARID1A, GNAS, CCND2, DLC1, RHPN2, FEN1, LPAR1, LRP1, SLCO2A1, POLD3, TET2, HHIP, VTI1A, LAMC1,
PDGFRL, CUBN, TMEM238L, PARP1, ALDH2, CCND1, BCL2, CALR, CASP8, CHD1, CYP1A2, CYP1B1, NQO1, DPYD, TYMP, EGFR, ERCC2, ESR2, FN1, GSTM1, GUCY2C, IGF2, CXCL8, FADS1, SMAD2,
SMAD9, MMP1, ABCC1, MT-CYB, MTHFR, MT-ND4L, MYC, NME1, ODC1, PTEN, PTGS2, SFRP1, SFRP2, SPARC, SRC, AURKA, TGFBR1, TGFBR2, TLR2, TLR4, TNF, TYMS, XRCC1, TFPI2, LGR5,
TNFSF10, PROM1, DCLK1, FADS2, ABCG2, YAP1, WIF1, SATB2, LEF1, KRT20, RNF43, FBXW7, ZMIZ1, NXN, BOC, MTDH, FLCN, ADH1B, BIRC5, MTRR, NTHL1, TGM2, TIAM1, ATG5, WNK1,
BMP2, CSF2, EPHA1, TNFSF13, ZEB2, RRM2, SOD2, CDO1, CSE1L, FPGS, IDH1, MPO, PRKCB, GGH, EXO1, KL, AKAP12, ING4, TLR9, AKR1B10, MIR106B, MIR26B, DHFR, MMP11, SLC19A1,
TK1, WRN, ABCC3, KLF2, STRAP, ACKR3, KMT2C, GALNT12, MIR93, BMPR1A, ABCC2, EPHA3, FAT1, FOLH1, GAPDH, MKI67, NR4A2, PPP2R1B, PRKCZ, RPS6KB1, SELENOP, TFRC, ZNF217, TP63, AKAP9,
AMACR, CHD5, SESN2, ATAD1, GATA5, MIR130B, MIR1271, ARNT, CFTR, CPE, CYP2A6, BRINP1, DPEP1, EPHB6, ACSL4, EFEMP1, IFNA1, LIFR, PER1, SFRP4, SRSF6, TCF3, TCN2, UMPS, IRS4,
EIF3H, SELENBP1, RASAL2, RASSF2, ABCB6, PTPRU, TENM1, APC2, POSTN, CAPN10, TPX2, PYCARD, XAF1, RTN4, PDGFD, TNS4, PRIMA1, LAMA1, ABCA4, ACACA, BMP6, CAD, CD9, CTNND2, CUX1,
SLC29A1, EPHA7, ERCC6, GATA4, GPX4, GSTM3, GTF2B, NME2, P2RX7, SERPINB5, PRPS1, PTPRS, SCG5, TBX1, FZD4, ABCC5, TRIM28, ABCC4, MCRS1, GPNMB, NTNG1, MTHFD1L, NUSAP1, ACSL5, ASAP3,
SLC12A5, SOX17, CENPH, ZKSCAN3, CACUL1, ADAMTS15, VWA2, ADORA1, APOB, ATP7B, FOXL2, RUNX1T1, COL3A1, CTBP1, DDIT3, DPYSL2, EIF4G1, F5, FBLN2, FBN2, GHRHR, GLI3, GRIN2A, BRF1, HDC,
HK3, HRH1, IFNA2, TNFRSF9, LIG3, LRP2, CD46, NR3C2, NF1, NFATC1, SLC11A2, NRCAM, PCSK2, ABCB4, PKHD1, PRSS1, RARB, RASGRF2, RHEB, SFRP5, SKIC2, TXNRD1, UNG, UQCRC2, KDM6A,
ST8SIA4, ANP32A, CDC14A, ADAM19, LDB1, FOXH1, NEURL1, NCR1, QKI, DHRS2, SF3A1, CD226, CHL1, PTPRT, CD93, ACIN1, ZNF292, GSE1, VPS13A, ABCB10, LY96, SETBP1, TTLL3, SDF4, TRPM7,
ODAM, CD248, ADAMTSL3, GNB4, OBSCN, CABLES1, OTOP2, DMKN, PPP1R14A, CSMD3, UHRF2, LRRC3B, ADAMTS18, ABCA3, ADARB2, ADCY8, ADORA3, ABCD2, AMPD1, ANK2, ABCC6, ATP6V1E1, ZFP36L2, CACNB1, CACNB2,
CAPN6, CBFA2T3, CDH5, CDH7, CNTN1, COL4A6, COL7A1, CTSH, DEFA4, DLG3, DMD, DNAH8, DNASE1L3, DPAGT1, EDA, ETFDH, ETV1, FANCG, FCN1, FCN2, FHL3, FLNC, GABPB1, GABRA6, GALNS,
NPBWR2, GRID1, GRID2, GRIK3, GRM1, H1-4, H1-5, HOXC9, HOXD1, HOXD9, HTR5A, KLHL27, ISLR, KCNA10, KCND3, LAMB3, LIG1, LMO7, MAF, MAP1B, MAP2, MYO1B, NDUFA1, NELL1, NID1,
NODAL, OSBP, OVGP1, PEG3, PGM1, PKNOX1, PMM2, PPOX, PRG2, PROS1, PSMA2, PSMC5, PTPRN2, ABCD3, ABCD4, PZP, RAB5C, RALGDS, RBP3, RCN1, ABCE1, RPL6, SCNN1B, SCNN1G, SLC1A7,
SMTN, SLCO1A2, SNRPB2, SORL1, SPTBN2, CDKL5, SULT2B1, ABCC8, TCOF1, ICAM5, TUBB2A, WNT8B, ZNF43, MKRN3, ZNF155, ZNF232, DNALI1, PAX8, STAM, MLF2, RBM10, GFI1B, H2BC14, OR1E2, HAT1,
DCHS1, ABCB11, MCM3AP, KALRN, ARHGEF1, SLC33A1, ZMYM4, KCNB2, NDST3, AKAP6, MYOT, ABCG1, PPM1F, ZNF432, ACAP1, CLSTN3, STARD8, JAKMIP2, PAN2, P2RY14, PQBP1, CALCOCO2, EFS, BCAS2, TFG,
ABCA10, ABCA9, ABCA8, CORO2B, ZNHIT1, UNC13B, ARFGEF1, AKAP3, GNB5, ALDH1L1, DSTN, ADAM29, TP53TG1, TFEC, PPM1E, CNKSR2, DIP2C, KDM2A, SNRNP200, MCF2L2, NCDN, LPIN1, CAMSAP2, AGTPBP1, KCNH4,
ABCA6, ABCA5, CBX5, PIK3R5, RAB38, NPAP1, EML2, FBXL2, ZZZ3, RPAP1, EDRF1, ABCA12, CABYR, SACS, CNPPD1, SIGLEC7, SDCBP2, CPAMD8, SALL3, PCDH11X, SNX8, ANAPC4, PDZRN4, DONSON, NT5C,
SHANK1, TBX22, AMDHD2, TNNI3K, ZDHHC2, ELOA2, PAIP2, WAC, WNT16, CINP, PEX5L, ERGIC3, GPR87, TSPEAR, SETD4, ETAA1, CCDC93, ZNHIT6, PHIP, ARHGEF10L, PANK4, VRTN, TMEM140, SLC22A15, DNAH3,
ZDHHC7, MFN1, INTS13, CCAR1, SCN3B, HR, KCNQ5, FSTL5, PAK6, MFF, RNPEPL1, CORO1B, JPH3, DSCAML1, LRRC47, NLGN4X, ZNF624, ZNF471, RELCH, VPS18, HIVEP3, TSKS, EXOC4, DUSP21, DMRTA1,
CLSTN2, LRRC4, NCAPG, MS4A5, CHST8, GMCL2, CDH22, ARAP3, PLPPR2, BCL11B, SLC26A10P, BOLL, CYREN, GDAP1L1, ZSCAN5A, RIC3, PARP8, ZNF385D, MMRN2, ZNF442, CSRNP3, CEBPA-DT, SLC66A2, PREX2, BPIFB2,
TRAF3IP3, ZSCAN16, PBX4, SLC44A4, LAS1L, FBXO30, TOMM40L, TMEM164, HPS3, LZTS2, CCDC62, PIGO, LMNB2, IGSF21, CCNB3, FAM110B, ZNF804A, MYLK3, DSEL, OLFM2, SFXN1, ERI2, SLC22A9, OMA1, C8orf34,
CSNK1A1L, SPACA7, B4GALNT2, CYB5D2, NLRP8, KDF1, CPO, EVC2, ZNF572, FRMPD2, SYT9, PHETA1, ZNF480, ZNF560, ZNF569, ABCC13, PUS10, CATSPERT, WDR49, CNTN4, JAKMIP1, ABCA13, IQUB, ERICH1, ZNF540,
LONRF2, UGT3A2, HTR3C, VSTM4, SPAG17, AMZ2P1, SPNS3, PDILT, AMER2, GJD4, FERD3L, ITPRID1, TTLL10, STK32C, ACTL9, ATP11C, KRT73, CD300E, KRTAP10-8, RASL11A, CCDC9B, CFAP77, C12orf76, AMTN, ZBTB8B,
MIR1273C, LINC00673

Score 0.1 to 0.3 (504):
AGER, BAX, BRCA2, CD59, NFE2L2, CCAT2, CDH3, FGFR2, SLC22A3, BCL10, STS, PLA2G2A, PTPRJ, HLA-B, LAMA5, NOS1, LRIG1, POU2AF3, CASC8, PCAT1, ATF1, CYP17A1, KRT8, SH2B3, MPRIP,
WWOX, COLCA1, BMP5, EDN1, GATA3, NOTCH4, MZF1, TMBIM1, UTP23, CDKN2B-AS1, SHROOM2, EPHA5, ETV6, FKBP5, HLA-F, HNF1B, TNS1, TFEB, SYMPK, RALY, RAD54B, CHRDL2, RTEL1, ERAP1, ELOVL5,
TNS3, SBF2, BRIP1, HSPA12A, POU2AF2, FMN1, NAT1, NAT2, ACTB, JAG1, NR0B1, ALB, ALDH1A1, ALK, ALOX15, APEX1, XIAP, AREG, ASCL2, ATM, BAAT, BMI1, BRCA1, MYRF, TMEM258,
CASP3, CASR, RUNX2, RUNX3, CCK, CD34, CD44, CD68, CDK1, CDC42, CDK4, CDK8, CDKN1A, CDKN1B, CDKN2A, CDX1, CDX2, CEACAM5, CEACAM3, CEACAM7, CHEK1, CLU, COL2A1, COL4A2, COL11A2,
COX8A, CLDN7, CRK, CRP, MAPK14, CTLA4, CYP1A1, CYP2C9, CYP2E1, CYP24A1, ACE, DLD, DNMT1, DNMT3B, DOCK3, E2F1, EGF, EPHA2, EPAS1, EPHB2, EPHB4, ERBB2, ERBB3, ERCC1, EREG,
ERCC5, ESR1, ETS1, EZH2, F3, FANCC, FANCE, FAP, FASN, FCGR3A, FGF2, FGFR4, FHIT, FOXM1, FOXO3, FLT1, FLT4, FOS, FOSB, MTOR, GAST, GABPA, GBA1LP, GLI1, CXCL1,
GSK3B, GSTM2, GSTP1, GSTT1, HFE, HGF, HIF1A, HLA-A, HMGB1, HNF4A, HPGD, HRAS, HES1, HSPA4, HSPA5, HSPB1, HSPB2, HSP90AA1, ICAM1, IFI27, IFNG, IGF1, IGF1R, IGFBP7, IL1A,
IL1B, IL2, IL4, IL6, IL10, IL17A, IRS1, ITGB1, JAK2, JUN, JUNB, JUND, KCNH1, KISS1, KIT, LEP, LGALS3, LRP6, LSAMP, EPCAM, SMAD6, MCL1, MDM2, MET, MGMT,
MMP3, MMP7, MMP9, MPZ, MRC1, MSH3, MST1, MTR, MTX1, MUC1, MUC2, MUC5AC, DRG1, NFKB1, NHS, NOTCH1, NTRK1, GPR143, OGG1, SERPINE1, PAK1, PRKN, PCNA, PDCD1, PIK3CB,
PIK3CD, PIK3CG, PKM, PLAU, PLK1, PMP22, POU5F1, POU5F1B, PPARD, MAPK1, MAPK3, MAPK8, MAP2K1, MAP2K7, PRNP, PSG2, PSMD9, PTGS1, PVT1, RAC1, RAD51, RAD51B, RAF1, RELA, REV3L,
RNF4, ROS1, S100A4, SATB1, ATXN2, CCL2, CCL20, CXCL12, SLC2A1, SNAI1, FSCN1, SOX2, SOX9, SPP1, SST, STAT1, STAT3, TCF4, TBX3, ZEB1, TERT, TFF3, TIMP1, TIMP2, TIMP3,
TOP1, TP73, TRPC6, TWIST1, TXN, VDR, VEGFA, VEGFC, EZR, VIM, WNT5A, XPC, XRCC3, CXCR4, REEP5, AIMP2, HMGA2, FAM193A, TNKS, BECN1, RNGTT, NR1I2, SPHK1, HERC2, MBD2,
HSPB3, CLDN1, PTTG1, KLF4, ADIPOQ, GRAP2, NTN1, GDF15, CLOCK, GARRE1, SCO2, ACTR1B, FRY, TRAP1, CLEC3A, NDRG1, CIB1, ZNRD2, AHSA1, DCTN6, SEPTIN9, HSPH1, LILRB1, SMR3B, PTP4A3,
RASSF1, SCAF8, ZHX2, PCNX1, PLCH1, MYO16, TBC1D9, SIRT1, MACF1, SMUG1, RNF19A, PNKD, POLDIP2, PRPF31, ZBTB20, OR1J2, ACAD8, PDCD4, HPGDS, SGSM3, BABAM1, CD274, IL22, FOXP3, TMED7,
ADIPOR1, LIMA1, IL23A, TDP2, GDE1, UGT1A7, L1TD1, UGT1A1, TTC22, GPATCH1, PLEKHG6, ACOXL, CFAP44, MYNN, GNG12, EIF4ENIF1, CHPT1, SLC12A9, NDRG2, PREX1, DIP2B, GAS5, NOD2, CRTC3, FSD1,
MUL1, BAALC, NANOG, DHDDS, BICC1, PPP1R2C, KCNIP4, CD276, B9D2, C1orf21, CABLES2, ARHGAP24, FSD1L, TMTC1, USHBP1, REG4, DRC8, ACTRT3, SPSB2, TUBA1C, TOX2, SLC22A16, TANC1, TENM3-AS1, IL33,
SLC60A2, IL17F, BTBD9, SLC25A26, PIGU, PPP1R21, SLCO6A1, RIPOR3, CBLN2, NEK10, ZNF827, CBLL2, DENND5B, RETREG3, DDX53, SPIN3, RTKN2, ZMIZ1-AS1, NEAT1, MAMSTR, FAM182A, DCBLD1, ECT2L, MACC1, SLC6A18,
TICAM2, GSTK1, MALAT1, LIAT1, LINC00511, LINC01121, LINC01194, MIR106A, MIR126, MIR137, MIR139, MIR141, MIR143, MIR145, MIR146A, MIR148A, MIR149, MIR150, MIR155, MIR17, MIR18A, MIR182, MIR183, MIR193A, MIR195,
MIR20A, MIR200B, MIR200C, MIR203A, MIR206, MIR21, MIR214, MIR221, MIR224, MIR23A, MIR27A, MIR29A, MIR29B1, MIR29B2, MIR30A, MIR31, MIR34A, MIR34B, MIR17HG, MIR133B, MIR135B, MIR338, MIR375, MIR451A, MIR497,
POU5F1P3, CRNDE, POU5F1P4, UCA1, HOTAIR, MZF1-AS1, CD24, TMED7-TICAM2, BAALC-AS1, COMMD3-BMI1, RTEL1-TNFRSF6B, FSBP, LINC00446, OBI1-AS1, PITX1-AS1, TMEM220-AS1, CRTC3-AS1, EP300-AS1, LINC01475, LINC01917, LINC01708, LINC01500, CCND2-AS1, LINC02264, LRP1-AS,
LINC01173, MTCO2P12, H3P23, H3P10

Score below 0.1, mostly text-mined (4265):
AGT ARSA CAV1 CDK2 CNR1 KLF6 CREB1 DNMT3A EIF4E EPHX1 GH1 CXCR3 HDAC2 HLA-G HMOX1 INSR CD82 LCN2 LOX MMP13 MMP14 MYB MYD88 NOS2 NTS
PDGFRB PROX1 PSMD10 REG1A SKP2 STAT5A SULT1A1 SYT1 PRDX2 THBS1 UGT1A XIST FZD7 UNC5C SOCS1 TNFRSF10B TNFRSF10A AIM2 PPARGC1A FSTL1 DKK1 USP22 BBC3 SETD2 UGT1A6
GORASP1 NDRG4 HAVCR2 FMNL2 MIR125A MIR204 MIR215 MIR223 MIR32 ZFAS1 MIR378A SNHG6 MIR552 HPP1 CCAT1 AKT2 ALCAM ANGPT2 ANXA5 AR CEACAM1 CCNB1 CDH13 CPOX CRYZ
CCN2 DCN DPP4 EPHB3 ERBB4 GC TNC IL13 KCNH2 MSMB NF2 PLA2G4A PLAGL2 PRKAA1 PRKCA PXN S100A9 ST6GAL1 SOX4 TMSB4X WNT2 MBD4 SOCS3 CLDN2 MTA1
CD163 NHERF1 COX5A HDAC9 KEAP1 AGR2 KLRK1 SNHG1 LATS2 DKK4 TUG1 MEG3 PDXP TMPRSS13 LMLN IL23R FOXK1 MIR140 MIR144 MIR222 MIR196B KLRC4-KLRK1 ACVR2A ALOX5 ANG
BIRC3 FAS AQP5 ATF3 BMP3 BNIP3 CDKN2B CCR6 CYP2B6 EGR1 FGFR1 XRCC6 GATA6 GSTA1 H2AX HDAC1 HMGA1 CCN1 CXCR2 IL18 CXCL10 ITGA5 KPNA2 KRT19 LDLR
LGALS4 MRE11 NUDT1 MYCN NOS3 PEBP1 PECAM1 PITX1 PTPA ROBO1 ROCK1 SCD CCL5 CCL21 SDC2 SELE SIX1 SMARCA4 TRIM21 ST13 STAT5B ADAM17 TAFAZZIN NR1H2 UVRAG
SMC1A AXIN1 SPOP PIK3R3 IRS2 SQSTM1 SLIT2 AKR1A1 OLFM4 SUB1 KCNQ1OT1 COPS5 ANO1 RETN CEMIP CIP2A TET1 AFAP1-AS1 FOXQ1 NLRP3 LRG1 MIR10B MIR142 MIR15A MIR19A
MIR22 MIR320A MIR96 MIR499A MIR486-1 MIR760 ADH1C APAF1 APOA1 B2M BCAT1 BCL9 BDNF BLM BSG VPS51 CA9 CASP2 CCKBR CDKN1C CLCA1 CST1 CTSB CYP19A1 DDX3X
ELAVL2 ERCC4 ETV4 F2RL1 FCGR3B FTH1 GLS GRN HNRNPA1 HSF1 HTC2 IFNAR1 IL1RN ILK IDO1 ITGB3 LAG3 STMN1 LASP1 LEPR TACSTD2 MME MST1R MUC4 NBN
NEDD9 NOTCH2 REG3A PGR PLG PMS1 PPARA PRKAA2 PRKAB1 PRKDC KLK6 PTCH1 PTK2 RARRES2 RNASE3 SDC1 SET SGK1 SNAI2 HLTF SOAT1 SOD1 TAGLN THAS THBS2
TP53BP1 TPM3 VIP XBP1 XRCC2 FOSL1 TKTL1 CFLAR PER2 PIWIL1 GAB2 RAD50 KHDRBS1 PPP1R13L UBE2C ANXA10 KDM1A BRD4 TMEFF2 UHRF1 PLCE1 CYP2W1 CHFR GOLPH3 ADIPOR2
LIN28A PDCD1LG2 COL18A1 VANGL1 PRRT2 CASC2 MIRLET7B MIR185 MIR210 MIR27B MIR34C XRCC6P5 MIR382 MIR455 MIR608 PANDAR AKR1B1 APOE APRT BACH1 RUNX1 CBS CD36 ADGRE5 CDK9
CHI3L1 CREBBP CRY2 CTSD CYP27B1 CD55 ATN1 DUSP4 EIF4EBP1 FABP6 FGF7 FOXF1 FOXC1 FOXO1 FLNA GJA1 GRB2 GTF2H1 GZMB HDGF HLA-E HMGCR HOXA9 HP IGFBP2
ITGA4 JAK1 KCNQ1 L1CAM LOXL2 SMAD5 MAX MMP12 NEK2 NFATC2 PAEP SERPINF1 PGF SERPINA1 PLA2G1B PLCG1 PRKAR1A PRL PTBP1 RAB1A RAD21 RASA1 REN RFC1 CXCL5
SEMA3F SHH SHMT1 SLC1A5 SNCG SPINT1 SRY STAT6 STIM1 SYK TAC1 MAP3K7 TCF7 TFAM TFF1 TNFRSF1B TOP2A SLC35A2 WEE1 WNT1 NCOA3 PPM1D STC2 IQGAP1 NRP2
CACNA1G AURKB XPR1 TBPL1 NR1I3 TRIM13 HOXB13 DICER1 ANGPTL2 NUP62 NOX1 ADGRE2 ANGPTL4 DCTN4 TMEM8B NLRP2 KDM3A STK31 SALL4 DANCR AICDA SMYD3 CDCP1 VTCN1 RHBDD1
RSPO3 CYTOR DAB2IP ZEB1-AS1 SNHG15 RSPO2 MIR107 MIR10A MIR122 MIR15B MIR181A2 MIR211 MIR216A MIR23B MIR301A MIR372 MIR424 MIR429 MIR491 MIR202 MIR532 MIR622 LINC00460 POTEF CCR2
MIR873 MIR216B MIR543 HOTTIP SNHG14 ADM AFP ANXA3 KLK3 ARR3 ATOH1 BAG1 BAK1 BCL2L1 BGN BMP7 CASP7 CBR1 CD47 CDA CDH17 CDK6 CEBPB CEACAM4 CMA1
CCR5 CCR7 MAP3K8 CRY1 CRYAB CSNK1E CTAG1B CXADR CYP2C19 DAPK1 DECR1 TIMM8A DRD2 DUSP2 DVL2 E2F4 ECT2 EFNA1 ELAVL1 ESRRA FCGR2A FGF13 FUT6 GATA2 GDNF
GEM GHR GPX1 GPX2 HIC1 HK2 NR4A1 HOXA4 HOXB7 HOXD10 HSD17B1 HSPA9 IL12B ITGA2 ITGAV KIR3DL1 LDHB LGALS1 LPA LTA MDK MDM4 MSI1 MSX2 MYBPC3
MYH11 MYOD1 CEACAM6 NCAM1 NEUROG1 NFKBIA NOTCH3 YBX1 NT5E TNFRSF11B PITX2 PLAUR PLS3 POLB PON1 PTPN11 PTPN13 PTPRC PTPRZ1 PVR MOK RARA RNH1 SAT1 SELP
MAP2K4 SHMT2 SLC16A1 SMO SPG7 SSRP1 HNF1A TCF21 TEK TFAP4 TFDP1 TFPI TGFB2 TLR3 TSPAN8 TPI1 UCHL1 UGT2B7 VHL XPA XRCC4 PRDM2 RECK CUL4A IFITM1
PDE5A RIPK1 TNFSF9 FADD INPP4B NRP1 CCN6 HDAC3 PER3 LATS1 SLC16A4 HGS LPAR2 ARHGEF2 NOLC1 SOCS6 RPH3AL PTGES BCL2L11 MUC12 RNF41 CDK2AP2 PAK4 IKZF1 PRMT5
KAT5 NPRL2 IGF2BP2 PLK2 ADAM28 BTG3 IL24 RIPK3 RPP14 DUSP10 FILIP1L MMRN1 SIRT2 KDM4B PHLPP2 POFUT1 DKK3 AGO2 MCAT SLCO4A1 LAMTOR2 MCTS1 RMC1 ABHD5 TLR7
ZBTB7A HSD17B7 SF3B6 CMPK1 RETREG1 UGT1A10 ESRP1 TENM3 PBK CMAS PNPLA2 HACE1 PCDH10 CXCL16 DEPTOR MARCKSL1 FTO CDC73 WLS ARB2A KISS1R WNT3A CTHRC1 TWIST2 PDIK1L
FEZF1-AS1 CTAG1A LYPD5 C12orf75 LIN28B MIRLET7E MIR100 MIR132 MIR197 MIR200A MIR212 MIR217 MIR28 MIR30B MIR33A MIR330 MIR340 MIR373 MIR422A MIR425 MIR362 MIR363 MIR485 MIR490 MIR494
MIR519D MIR503 MIR506 MIR483 CXADRP1 MIR574 MIR582 MIR590 MIR638 MIR650 MIR708 MIR944 GAEC1 SLCO4A1-AS1 CASC11 MIR1290 SNHG16 COMETT BLACAT1 TP53COR1 H3P8 ASIC2 ACVR1 ADAR ADRB2
AHR ALOX12 ANXA2 APBA2 AQP8 AQP1 ARG1 BMAL1 ATP5F1A AZGP1 BCL3 CXCR5 BMP1 BMPR2 KLF9 BTF3 BTG1 CAPN2 CAPS CASP9 CD14 CD28 CD86 CD40 CDK5
CEACAM8 CHGA CISH CKS1B CCR1 COL1A1 COMT CPT1A ATF2 CRIP1 CSK VCAN CTNND1 CYP3A4 DACH1 DAP DDX5 GSDME DMBT1 DNASE1 DSC2 DUSP5 E2F5 EDNRA EEF1G
CTTN ENG EPO ERN1 MECOM EWSR1 F7 F9 FGA FGF4 FGF9 FHL2 VEGFD FOXD1 FOXE1 FRZB FUT8 GCLC GCLM GPC1 GPI NR3C1 GRP GSR GUCA2A
HLA-C HMGCS2 FOXA1 HNRNPC HOXA@ HOXA5 HOXB8 HOXB9 HSPD1 HTR1D IDH2 IDUA IFNA13 IFNGR1 IGF2R IGFBP4 IL2RB IL4R IL7 IL15 IL16 FOXK2 ING2 INHBB EIF3E
ITGA6 IRF2 ITGB2 EIF6 KCNN4 KIF22 KRT7 LAMC2 RPSA LDHA LMNA LUM TM4SF1 MARCKS MAD2L1 MAP6 MBL2 MCM2 MECP2 RAB8A MFAP1 MIF KMT2A MSX1 MT1G
MTHFD1 MUC6 MYCL NEDD4 NEO1 ROR2 NTSR1 OGN FURIN PAX6 PBX3 PDGFRA PDK1 PDK4 PDPK1 SLC25A3 PIM1 PIK3R1 PLD2 PRRX1 PODXL PPBP PPP1R1A MAPK9 KLK10
PSMA7 PSMB8 TAS2R38 PTK7 PTPN1 PTPN3 PTPN6 PTPN12 PTPRG PTX3 RAB27A PLAAT4 RBL2 OPN1LW RPE65 RPN2 RPS18 RPS24 CCL4 CCL15 CCL19 CXCL11 SRSF3 SHBG SLC6A4
SLIT3 SMARCA1 SNCA SP1 SPINK1 SREBF1 STC1 SYP TAP1 TAP2 TCF12 TRBV20OR9-2 TDG CRIPTO TEAD1 TERF2 NR2F2 TFF2 TIA1 TNFAIP3 TPT1 NR2C2 TRAF6 HSP90B2P TRPC5
TSC1 TTK TYRO3 UBE2N UCP2 UCK2 UPP1 VCAM1 WNT11 WT1 XRCC5 YWHAZ ZIC1 ZNF148 USP7 DEK TUSC3 MLLT10 RASSF7 CDK2AP1 MLRL PLA2G6 SPARCL1 NR0B2 DYRK2
NUMB CES2 APLN VNN1 F2RL3 PRC1 SLC16A3 AIFM1 ATG12 BUB3 PDLIM7 ADGRG1 PPIG LONP1 ZFYVE9 ROCK2 CXCL14 NFE2L3 MTSS1 MELK SETDB1 DLEC1 HNRNPDL AKT3 ABI1
HDAC6 GJC1 UBA2 HUWE1 GDF11 GPA33 MSLN CNPY2 TUBB3 ANAPC10 SPON2 CARM1 MRPL28 ST6GALNAC2 CTCF GNA13 MTHFD2 HPSE FGL2 TOMM34 RAB40B CKAP4 KIF2C ADAMTS5 AKAP10
GALNT6 PADI2 IKZF3 PUF60 ATF6 RAB3GAP1 TNIK ATG4B NBEAL2 PHLPP1 SIRT5 SIRT4 SIRT3 SLC39A14 RIGI TRIM29 BAMBI PART1 WWTR1 STEAP1 FOXD3 B3GAT1 IL37 PCDH17 NOB1
HIPK2 NXT1 SNX10 RRM2B NDUFA13 LINC00328 SIRT7 HDAC7 AZIN1 NLK CDHR5 UGT1A8 UGT1A4 PGPEP1 BANP PINX1 NAT10 ZNF654 TNFRSF19 DHX32 PAG1 SULF2 METTL3 PCBP4 GOPC
GFOD3P RHBDD2 KIDINS220 XPO5 ANKRD36B TRIB3 CCAR2 ZNF410 IL21 SAV1 ROBO3 GATM DHRS11 TBL1XR1 GRHL2 CPEB4 MAP1LC3B SOX7 TRAPPC9 MAGT1 ANTXR1 DOT1L SNORD35B FOXD2-AS1 AJUBA
SNHG12 SNORD14C SNORD14D SNORD14E NKD2 SLC25A21 SLFN11 MUC16 SLC46A1 ARL11 ANIB1 CYP2R1 ZG16B ADHFE1 SIK1 PLB1 SGO1 RASSF6 ADGRF5 TINCR BCL9L HNF1A-AS1 RSPO1 TUSC7 HOXA-AS2
TFAP2E HSD17B13 NANOGP8 MIR130A MIR186 MIR191 MIR192 MIR196A2 MIR198 MIR199A1 MIR199A2 MIR19B1 MIR205 MIR219A1 MIR25 MIR302A MIR7-1 MIR7-2 MIR7-3 PIM3 MIR324 MIR328 MIR335 MIR339 MIR342
MIR361 MIR384 DUXAP9 MIR449A MIR20B MIR433 MIR146B MIR495 RASSF10 ZG16 HNRNPA1P10 MIR551B MIR592 MIR598 MIR600 MIR630 MIR92B MIR769 MIR675 MIR147B MIR885 MIR874 MIR1246 MIR761 MIR1260B
LINC01672 HOTAIRM1 SPRY4-IT1 PRNCR1 ROR1-AS1 SIK1B CDR1-AS H3P9 AANAT ABL1 ACAT1 ACLY ACP3 ACTN4 ACYP2 ADRA1A ADRA2B TLE5 AGTR1 AHSG ALPI ALPP AMFR ANPEP ANXA1
APBA1 BIRC2 APOD FASLG RHOA ARHGDIB ASIP ASNS ASPA ASS1 ATP5PF ATP6V0C ATR AVP AXL BAD ADGRB1 BCHE BCL2L2 BCR BCYRN1 BRS3 BST2 BTK TSPO
C3 CA2 CA8 CALCR CAPNS1 CASP6 CAT CCNG2 CD247 CD8A MS4A1 CD38 ENTPD1 CD40LG CD63 CD70 CDC6 CDC25C CDC27 CDH10 CDK7 CDKN3 CENPA CTSC CGA
CHKA CHRM3 CKS2 CLN3 COL1A2 COL6A3 COL11A1 SLC31A1 CLDN4 CLDN3 CPT2 CRHR2 CRIP2 CRMP1 CSF1 CTNNA1 CTSK CTSL CX3CR1 CYP3A5 CYP7A1 DDB2 DES SARDH DOCK2
SLC26A3 DSC3 DUSP1 E2F3 EDNRB EEF1A1 EEF1B2P2 EFNB2 MEGF8 EIF5A EMX2 ENO1 EPHA8 EPHB1 ESRRB EXTL3 FAAH FABP4 FABP2 ACSL1 PTK2B FBLN1 FBN1 FCGRT FES
FGL1 FOXF2 FOXC2 FLT3 FOLR2 FOSL2 NR5A2 FUS FUT4 G6PD GAS1 GATA1 GBP1 GCG GDF1 GFI1 GGT1 GHSR GJB2 GLB1 GLI2 GLP1R GLUD1 GMDS GNA12
GOLGA2 GOT2 UTS2R GPR42 ARHGAP35 CXCL3 GUCA2B HGD HLA-DRB1 HMGB3 HMMR FOXA2 HNRNPD HNRNPK HOXA6 HOXB6 HOXD3 HOXD8 HPS1 PRMT1 HSPA1A HSPA1B HSPA2 HSP90AB1 IAPP
ID1 IFIT2 IFNB1 IGFBP5 IHH IKBKB IL6R CXCR1 IL9 IL11 ILF3 ING1 INPPL1 IREB2 IRF1 IRF3 IRF7 ITGA1 ITGA3 ITGA7 ITGAE ITGAL ITGB4 JAG2 ANOS1
KIR2DS1 LAMB1 LBP LCP1 LCT LIG4 LIMK1 LIMK2 LIPC CYP4F3 LTBP2 MAFG MAS1 MATN1 MBNL1 MC4R ME1 MEIS1 MEIS2 MAP3K1 MEN1 MEP1A MFGE8 MELTF KITLG
MGP CIITA CXCL9 MIP MAP3K11 MMP8 MMP16 MUC3A TRIM37 MVD MYO6 NUCLEOLIN NEU1 NEUROD1 NFIL3 NGF NONO CCN3 NPC1 NPM1 NPR3 NRL NTRK2 NTRK3 ROR1
DDR2 NUP88 OPA1 OTX1 P4HB PAM PAWR PCCA PCYT1A PDE4A PDE4B PDE4D PF4 PGC PGK1 PGM5 PHF2 SERPINE2 PIN1 PLCL1 PLD1 FXYD3 PLOD1 PLXNA1 POMC
PPA1 MED1 PPP2R2A MAP2K2 MAP2K5 PRODH LGMN RELN KLK7 HTRA1 PSMD4 PSPH PTGER2 PTGER4 PTH PTN PTPRK NECTIN1 RAB27B RAD51C RAD52 RAP1A RAP1GAP RARG RASGRF1
RB1 RBBP6 RBM3 RBP4 RCN2 REG1B UPF1 REST RNASEL RNF6 SNORD15A RORA RP1 RPL10 RPL22 RPL29 RPLP0 RPS15A RPS20 RPS27 RRM1 RXRA SORT1 S100A10 S100A11
SCN1A SCTR CCL3 CCL7 CCL11 CCL22 CCL24 CX3CL1 SIM2 SKI SLC2A4 SLC5A5 SLC22A4 SLC22A5 SMARCB1 SMARCC1 SNX1 SPN SPOCK1 SPTAN1 SRI SSAV1 SSTR2 SSTR4 SSX2
STAT4 STK3 TAPBP TCN1 TCP1 PPP1R11 TEAD4 TERC TERF1 TFAP2A TFCP2 TGFA TGFBI THPO NKX2-1 TP53BP2 CRISP2 HSP90B1 TRAF1 TTF1 UBA52 UBE2V1 USP4 VWF WNT3
